MKK6 (mitogen-activated protein kinase kinase 6)
Homo sapiens, KEA3, The Kinase Library library

Content: substrates predicted from peptide-array kinase motifs

Predicted substrates (80):
- AFAP1 (actin filament associated protein 1)
- APC (APC regulator of Wnt signaling pathway)
- ARAP1 (ArfGAP with RhoGAP domain, ankyrin repeat and PH domain 1)
- ARHGAP21 (Rho GTPase activating protein 21)
- ARID4B (AT-rich interaction domain 4B)
- ARVCF (ARVCF delta catenin family member)
- BAIAP2 (BAR/IMD domain containing adaptor protein 2)
- BAP1 (BRCA1 associated deubiquitinase 1)
- BLNK (B cell linker)
- CAPN1 (calpain 1)
- CBL (Cbl proto-oncogene)
- CD19 (CD19 molecule)
- CD79A (CD79a molecule)
- CD93 (CD93 molecule)
- CEP162 (centrosomal protein 162)
- CEP43 (centrosomal protein 43)
- CNKSR1 (connector enhancer of kinase suppressor of Ras 1)
- DDX39A (DExD-box helicase 39A)
- DPF2 (double PHD fingers 2)
- DYNC1LI2 (dynein cytoplasmic 1 light intermediate chain 2)
- EPC2 (enhancer of polycomb 2)
- FCGR2A (Fc gamma receptor IIa)
- FCGR2C (Fc gamma receptor IIc (gene/pseudogene))
- FGR (FGR proto-oncogene, Src family tyrosine kinase)
- FUNDC1 (FUN14 domain containing 1)
- G6PD (glucose-6-phosphate dehydrogenase)
- GOLIM4 (golgi integral membrane protein 4)
- GOLM1 (golgi membrane protein 1)
- HAUS7 (HAUS augmin like complex subunit 7)
- HCLS1 (hematopoietic cell-specific Lyn substrate 1)
- HNRNPA2B1 (heterogeneous nuclear ribonucleoprotein A2/B1)
- HSP90AB1 (heat shock protein 90 alpha family class B member 1)
- HTATSF1 (HIV-1 Tat specific factor 1)
- IL2RB (interleukin 2 receptor subunit beta)
- IRF4 (interferon regulatory factor 4)
- KIF11 (kinesin family member 11)
- LAT (linker for activation of T cells)
- LCP2 (lymphocyte cytosolic protein 2)
- LEMD3 (LEM domain containing 3)
- MAP1B (microtubule associated protein 1B)
- MATR3 (matrin 3)
- MLEC (malectin)
- MPLKIP (M-phase specific PLK1 interacting protein)
- NECTIN1 (nectin cell adhesion molecule 1)
- NEK1 (NIMA related kinase 1)
- NFKBIA (NFKB inhibitor alpha)
- NOX4 (NADPH oxidase 4)
- NUCKS1 (nuclear casein kinase and cyclin dependent kinase substrate 1)
- OSTF1 (osteoclast stimulating factor 1)
- PAWR (pro-apoptotic WT1 regulator)
- PDCD5 (programmed cell death 5)
- PDPK1 (3-phosphoinositide dependent protein kinase 1)
- PECAM1 (platelet and endothelial cell adhesion molecule 1)
- PELP1 (proline, glutamate and leucine rich protein 1)
- PGRMC2 (progesterone receptor membrane component 2)
- PHF14 (PHD finger protein 14)
- POLR1A (RNA polymerase I subunit A)
- PRKACB (protein kinase cAMP-activated catalytic subunit beta)
- RBM6 (RNA binding motif protein 6)
- RIOK2 (RIO kinase 2)
- SACK1B (scaffolding CK1 anchoring protein B)
- SCAMP1 (secretory carrier membrane protein 1)
- SF3A3 (splicing factor 3a subunit 3)
- SF3B1 (splicing factor 3b subunit 1)
- SH3BP2 (SH3 domain binding protein 2)
- SHF (Src homology 2 domain containing F)
- SKAP2 (src kinase associated phosphoprotein 2)
- SLC12A4 (solute carrier family 12 member 4)
- SLC4A1 (solute carrier family 4 member 1 (Diego blood group))
- SLC4A1AP (solute carrier family 4 member 1 adaptor protein)
- SNCA (synuclein alpha)
- SNCB (synuclein beta)
- SORBS2 (sorbin and SH3 domain containing 2)
- SRSF1 (serine and arginine rich splicing factor 1)
- SSRP1 (structure specific recognition protein 1)
- STRIP1 (striatin interacting protein 1)
- SUGP1 (SURP and G-patch domain containing 1)
- TJP2 (tight junction protein 2)
- TRIM28 (tripartite motif containing 28)
- WNK1 (WNK lysine deficient protein kinase 1)
